Organism: Drosophila melanogaster
Source: FlyBase phenotype annotations (phenotypic class, or the anatomical structure affected)

Genes whose perturbation gives this phenotype (4):
- drd (drop dead): drd<1> PMID:29371099; drd<lwf> PMID:29371099
- PGRP-LB (Peptidoglycan recognition protein LB): PGRP-LB<Δ> (conditional) PMID:29398649
- PGRP-LC (Peptidoglycan recognition protein LC): PGRP-LC<ΔE> (conditional) PMID:29398649
- PGRP-LE (Peptidoglycan recognition protein LE): PGRP-LE<112> (conditional) PMID:29398649

Further genes annotated to more specific terms (5):
dpp, wg, arm, mys, hh

Phenotype: adult proventriculus
Bulb-shaped organ at the junction of the foregut and midgut that regulates the passage of food into the midgut. The proventriculus folds back on itself to produce three epithelial layers: internally the posterior region of the esophagus, an intermediate (recurrent) layer, derived from the ectodermal foregut and the midgut, and an external anterior projection of the endodermal midgut, which grows over the esophageal region. The inner two layers form the gastric valve (cardial valve) while the outer layer is defined as the wall of the proventriculus. The cuticle that lines the inner wall is thicker than other regions in the cardia, and it forms several longitudinal folds, causing the esophageal lumen to appear irregular in cross section. Between the inner and intermediate layers is the hilus which contains muscle in a fibrous extracellular matrix. Between the intermediate and outer wall is the cardia lumen, which opens posteriorly into the lumen of the midgut. The anterior region secretes the peritrophic membrane into the cardia lumen.
Identifier: FBbt:00003139
Synonyms: adult cardia
Parent terms: is a proventriculus; part of adult gut
Child terms with annotated genes: adult cardial valve (5)
